PROSER1
Homo sapiens, miEAA, NPInter precursor

microRNAs (4):
hsa-mir-320a hsa-mir-32 hsa-mir-196a-2 hsa-mir-411
